Organism: Homo sapiens
Source: Harmonizome dataset GO Biological Process Annotations 2023
Set type: biological process
Association: gene-biological process associations from curated gene annotations
Measurement: association by literature curation

Genes (13):
- RAG2 (recombination activating 2)
- LIG1 (DNA ligase 1)
- NHEJ1 (non-homologous end joining factor 1)
- LIG4 (DNA ligase 4)
- RAG1 (recombination activating 1)
- CYREN (cell cycle regulator of NHEJ)
- XRCC4 (X-ray repair cross complementing 4)
- LIG3 (DNA ligase 3)
- HMGB1 (high mobility group box 1)
- DCAF1 (DDB1 and CUL4 associated factor 1)
- HMGB2 (high mobility group box 2)
- PRKDC (protein kinase, DNA-activated, catalytic subunit)
- TCF3 (transcription factor 3)

Gene list: V(D)J recombination
The process in which immune receptor V, D, and J, or V and J gene segments, depending on the specific receptor, are recombined within a single locus utilizing the conserved heptamer and nonomer recombination signal sequences (RSS). (Gene Ontology, GO_0033151)
Link: http://amigo.geneontology.org/amigo/term/GO_0033151
